GO0008745 n acetylmuramoyl l alanine amidase activity
Homo sapiens, miEAA, miRWalk GO mature

microRNAs (2):
- hsa-miR-335-5p
- hsa-miR-16-5p
